negative regulation of microtubule depolymerization
Mus musculus, miEAA, miRPathDB GO Biological process mature

microRNAs (4):
- mmu-miR-1306-5p
- mmu-miR-466c-5p
- mmu-miR-466o-5p
- mmu-miR-466b-5p
